# abnormal fetal derived definitive erythrocyte morphology

Organism: Mus musculus
Source: Mouse Genome Informatics, Mammalian Phenotype annotations of single-gene genotypes

any structural anomaly of a fetal liver derived enucleated erythrocyte, which matures in macrophage islands within the liver, enucleates, and then enters the bloodstream; these resemble adult erythrocytes in that they are small (3- to 6- times smaller than primitive erythrocytes) and produce adult hemoglobins

Genes whose perturbation gives this phenotype (2):
- Cpeb4 (cytoplasmic polyadenylation element binding protein 4): Cpeb4<tm1a(EUCOMM)Wtsi>/Cpeb4<tm1a(EUCOMM)Wtsi> PMID:25220394
- Hba (hemoglobin alpha chain complex): Hba<b2(th)>/Hba<+> PMID:7450330; Hba<b3(th)>/Hba<+> PMID:7450330

Further genes annotated to more specific terms (8):
- Mcm3 (minichromosome maintenance complex component 3)
- Ikzf1 (IKAROS family zinc finger 1)
- Spi1 (Spi-1 proto-oncogene)
- Ccbe1 (collagen and calcium binding EGF domains 1)
- Mir451a (microRNA 451a)
- Jarid2 (jumonji and AT-rich interaction domain containing 2)
- Ing5 (inhibitor of growth family, member 5)
- Ttc7 (tetratricopeptide repeat domain 7)

Identifier: MP:0011240
Synonyms: abnormal foetal derived definitive erythrocyte morphology
Parent terms: is a abnormal erythrocyte morphology
Child terms with annotated genes: abnormal fetal derived definitive erythrocyte cell number (9)
